# 3-methylglutaconic aciduria type 3

Organism: Drosophila melanogaster
Source: Alliance of Genome Resources disease annotations
Evidence codes: IEA electronic annotation

A 3-methylglutaconic aciduria that has material basis in mutation in homozygous mutation in the OPA3 gene on chromosome 19q13.32.

Associated genes (3):
- CG43998 (uncharacterized protein): implicated via orthology, IEA based on OPA3 (Hsa), Opa3 (Mmu), opa3 (Dre)
- CG43999 (uncharacterized protein): implicated via orthology, IEA based on OPA3 (Hsa), Opa3 (Mmu), opa3 (Dre)
- CG13601 (uncharacterized protein): implicated via orthology, IEA based on OPA3 (Hsa), Opa3 (Mmu), opa3 (Dre)

Identifier: DOID:0110004
Synonyms: 3-methylglutaconic aciduria, type III; autosomal recessive optic atrophy plus syndrome; autosomal recessive optic atrophy type 3; Costeff optic atrophy syndrome; Costeff syndrome; infantile optic atrophy with chorea and spastic paraplegia
Parent terms: is a autosomal recessive disease; is a 3-methylglutaconic aciduria; is a choreatic disease; is a hereditary spastic paraplegia; is a optic atrophy
